Organism: Homo sapiens
Source: LncTarD

Targets, other relation (1):
- YBX1 (Y-box binding protein 1): Esophagus squamous cell carcinoma, interact with protein, DNA repair(+); PMID 27033944, 30223861

Regulator (lncRNA or gene): POU6F2-AS2 (POU6F2 antisense RNA 2)
